dendrite
Caenorhabditis elegans, Gene Ontology annotations

A neuron projection that has a short, tapering, morphology. Dendrites receive and integrate signals from other neurons or from sensory stimuli, and conduct nerve impulses towards the axon or the cell body. In most neurons, the impulse is conveyed from dendrites to axon via the cell body, but in some types of unipolar neuron, the impulse does not travel via the cell body.

Identifier: GO:0030425
Parent terms: is a neuron projection; part of dendritic tree
Child terms with annotated genes: dendrite membrane (10); dendrite cytoplasm (3); dendritic spine (2); dendrite terminus (7); sensory dendrite (6); distal dendrite (1)
Aspect: cellular component
Evidence codes: IBA biological aspect of ancestor; IDA direct assay; IEA electronic annotation; IMP mutant phenotype; NAS non-traceable author statement

Genes annotated directly (54):
- pkd-2 (Polycystin-2): located in, IDA PMID:11553327; IDA PMID:15563610; IDA PMID:17581863; IDA PMID:18037411; 1 more
- egl-9 (Hypoxia-inducible factor prolyl hydroxylase): located in, IDA PMID:22252129; IEA
- glr-1 (Glutamate receptor 1): located in, IDA PMID:17761527; IMP (part of command interneuron) PMID:22213799; IDA (part of interneuron; part of ventral nerve cord) PMID:22252129; IEA
- fbxl-1 (F-box/LRR-repeat protein fbxl-1): located in, IDA; IEA
- cil-7 (CILiary localization): located in, IDA PMID:26041936
- che-12 (Crescerin-like protein che-12): located in, IDA PMID:26378256; IEA
- arl-6 (ADP-ribosylation factor-like protein 6): located in, IDA PMID:15314642
- dyf-6 (Intraflagellar transport protein 46 homolog): located in, IDA PMID:16648645; IEA
- ift-20 (Intraflagellar transport protein 20 homolog): located in, IDA PMID:23444385
- daf-11 (Receptor-type guanylate cyclase daf-11;guanylate cyclase): located in, IDA PMID:10790386; IEA
- sru-38 (Serpentine Receptor, class T): located in, IDA (part of AWB) PMID:24646679
- bra-1 (MYND-type domain-containing protein): located in, IDA PMID:11353865
- gcy-12 (Receptor-type guanylate cyclase gcy-12): located in, IDA PMID:26434723; IEA
- dyf-3 (Clusterin-associated protein 1 homolog): located in, IDA PMID:15713455; IEA
- cwp-5 (Coexpressed With Polycystins): located in, IDA PMID:20223935
- abi-1 (SH3 domain-containing protein): located in, IDA PMID:19168673
- odr-10 (Serpentine receptor class r-10): located in, IDA PMID:8601313
- cyy-1 (Cyclin-Y): located in, IDA PMID:20510931; NAS PMID:20510931; IEA
- unc-64 (Syntaxin-1A homolog): located in, IDA PMID:9614171; IEA
- dyf-5 (Serine/threonine-protein kinase dyf-5): located in, IDA PMID:17420466; IEA
- elp-1 (Echinoderm microtubule-associated protein-like elp-1;HELP domain-containing protein): located in, IDA PMID:19014691
- gcy-36 (Soluble guanylate cyclase gcy-36): located in, IDA PMID:22022287
- osm-3 (Osmotic avoidance abnormal protein 3): located in, IDA PMID:9950681
- tsp-17 (Tetraspanin-17): located in, IDA PMID:25474638; IEA
- maph-1.1 (Microtubule-associated protein homolog maph-1.1): is active in, IBA | located in, IEA
- akt-1 (Serine/threonine-protein kinase akt-1): located in, IDA PMID:9716402
- hpo-30 (Clc-like protein): located in, IDA PMID:23889932
- gcy-35 (Guanylate cyclase domain-containing protein;Soluble guanylate cyclase gcy-35): located in, IDA PMID:22022287; IEA
- vms-1 (tRNA endonuclease vms-1): located in, IDA PMID:21070972
- sax-1 (Serine/threonine-protein kinase sax-1): located in, IDA PMID:10982409
- cni-1 (Protein cornichon homolog 1): located in, IMP (part of command interneuron) PMID:22213799; IEA
- dkf-1 (Serine/threonine-protein kinase dkf-1): located in, IDA PMID:16613841
- trx-1 (Thioredoxin-1): located in, IDA PMID:16387300
- kin-3 (Casein kinase II subunit alpha): located in, IDA PMID:16481400; IEA
- tax-6 (Serine/threonine-protein phosphatase 2B catalytic subunit): located in, IDA PMID:11879652; IEA
- klp-6 (Kinesin-like protein): located in, IDA PMID:15753033
- mksr-2 (B9 domain-containing protein 2): located in, IDA PMID:18337471
- daf-18 (Phosphatidylinositol 3,4,5-trisphosphate 3-phosphatase and dual-specificity protein phosphatase daf-18): located in, IDA PMID:16950159; IEA
- tax-4 (Cyclic nucleotide-gated channel): located in, IDA PMID:8893027
- vps-35 (Vacuolar protein sorting-associated protein 35): located in, IMP (part of command interneuron) PMID:22213799
- cam-1 (Tyrosine-protein kinase receptor cam-1): located in, IDA PMID:10476968; IEA
- nlg-1 (Carboxylesterase type B domain-containing protein;Neuroligin-1): located in, IDA PMID:18255029
- nsy-4 (Clc-like protein): located in, IDA PMID:16880124
- inpp-5K (Inositol polyphosphate 5-phosphatase): located in, IDA PMID:19781942
- lin-10 (Protein lin-10): located in, IDA PMID:22252129
- pct-1 (Cyclin-dependent kinase 17): located in, IDA PMID:20510931; NAS PMID:20510931; IEA
- sad-1 (Serine/threonine kinase SAD-1): located in, IDA PMID:11182085
- unc-104 (Kinesin-like protein unc-104): located in, IDA PMID:11356862; IEA
- qui-1 (Protein qui-1): located in, IDA PMID:14988722; IEA
- kin-10 (Casein kinase II subunit beta): located in, IDA PMID:16481400; IEA
- stim-1 (Stromal interaction molecule 1): located in, IDA PMID:16966474
- npr-1 (Neuropeptide receptor npr-1): located in, IDA PMID:12410311
- bicd-1 (Protein bicaudal D homolog): located in, IDA PMID:21205795; IEA
- dyf-19 (Fas-binding factor 1 C-terminal domain-containing protein): located in, IDA PMID:33460640

Genes annotated directly: located in, IEA (46):
arr-1 asic-1 bec-1 casc-3 ccpp-1 cdk-5 cdka-1 dbt-1 dex-1 dlk-1 dyf-7 egl-10 erg-28 fmi-1 gcy-28 gopc-1 hmr-1 ida-1 ift-139 kvs-4 lect-2 lgg-1 mapk-15 max-2 mig-13
odr-3 odr-4 oig-1 pef-1 pmk-3 ptrn-1 rab-6.1 rab-6.2 selt-1.2 srb-12 srb-13 srb-16 srb-3 srb-5 strd-1 ttll-11 tub-1 uev-1 uev-3 unc-101 unc-33

Genes annotated directly: is active in, IBA (25):
lite-1, dop-4, C36B1.14, ser-6, tir-1, dop-1, moc-1, F54F2.7, dop-6, gar-3, dop-2, ser-3, lin-46, tag-89, nab-1, gar-2, dop-5, egl-47, maph-1.3, maph-1.2, gar-1, octr-1, ser-7, tyra-3, gur-3

Complexes and other annotated entities (1):
- CyclinY-CDK17 complex: located in, NAS PMID:20510931

Further genes annotated to more specific terms (21):
- aho-3 (Alpha/beta hydrolase domain-containing protein aho-3)
- ajm-1 (Apical junction molecule;Apical junction molecule ajm-1)
- arl-13 (ADP-ribosylation factor-like protein 13B)
- bbs-8 (Tetratricopeptide repeat protein 8)
- dat-1 (Sodium-dependent dopamine transporter)
- dma-1 (LRRCT domain-containing protein)
- egl-36 (Potassium voltage-gated channel protein egl-36)
- lgc-36 (Ligand-Gated ion Channel)
- lgc-37 (Ligand-Gated ion Channel)
- lov-1 (Location of vulva defective 1)
- mks-6 (C2 domain-containing protein)
- mps-1 (MiRP K channel accessory Subunit)
- shn-1 (Protein shank)
- shw-1 (BTB domain-containing protein)
- shw-3 (BTB domain-containing protein)
- stau-1 (DRBM domain-containing protein)
- tram-1 (Translocating chain-associated membrane protein)
- unc-116 (Kinesin heavy chain)
- unc-47 (Vesicular GABA transporter)
- Y51H7BR.7 (Protein stum homolog)
- Y97E10AL.1 (Protein stum homolog)
